Gene set: hsa-miR-222
Species: Homo sapiens
Database: Harmonizome dataset TargetScan Predicted Conserved microRNA Targets
Link: http://www.targetscan.org/cgi-bin/targetscan/vert_70/targetscan.cgi?mirg=hsa-miR-222
Set type: microRNA
Association: target gene-microRNA associations predicted using conserved miRNA seed sequences
Measurement: association by computational motif search

Genes (444):
WDR35, AP3B2, BICDL1, PCMTD1, BEAN1, DCUN1D1, ETV3, CLVS2, DCAF12, IRX5, TCF12, TMSB15B, HECTD2, DMRT3, NRK, PIEZO2, NRG1, NTF3, MIA3, CXCL12, KIT, PLEKHA2, KDR, ZNF652, FNDC3A,
RFX7, C6orf120, NOVA1, ZC3H13, WSB2, RIT2, SUN2, KIF16B, PHACTR4, BMF, MYLIP, PLCL2, RGS6, NAP1L5, HMBOX1, TMCC1, IRF2, WDR47, ARF4, ZNF25, CDKN1B, RALGAPA1, GTF2E1, TRPC3, STK24,
CAMKK1, ATOSA, WNK3, DPP8, RECK, BCL2L11, C3orf70, ANGPTL2, PPP1R15B, SNX4, LRRTM2, EIF5A2, CHSY1, NSMCE4A, PAIP1, VGLL4, ARHGEF7, MYBL1, EIF3J, ARNT, DUSP19, FOXN2, MPC2, NDST3, DCUN1D4,
CASZ1, ZNF518B, GPBP1, MBD2, PCDHA4, PCDHA5, PCDHA8, PCDHA9, PLXNC1, PCDHA7, PCDHA6, PCDHA1, PCDHA3, CD4, PPP3R1, KCNQ3, PCDHA10, KRT81, ZNF181, PCDHA2, PCDHA11, PCDHA13, SHANK2, PCDHAC2, PCDHAC1,
PCDHA12, APAF1, ZNF385A, SYT10, UBE2J1, MIDN, RSBN1L, NIPBL, PAIP2, ARID1A, MIER3, OSTM1, ATF7, GABRA1, ANKRD10, CNR1, CPEB3, ZFYVE16, MEGF9, FOS, TSC22D3, SLC16A6, NFYB, CACNB4, ZSWIM4,
ASPH, MSL2, NAA25, HEXIM1, AXIN2, SCD5, SOCS3, NIPAL4, ZFP36L2, TOX, NLK, CYP7A1, YWHAG, BRWD3, TLE3, SLC40A1, EML6, SEMA3B, PANK3, SOX10, ANKHD1, ESYT1, SKP1, PIK3R1, FMR1,
NAP1L1, CARF, HIPK1, ADAMTS6, SBK1, STYX, TRAM2, KIAA1549L, CXCL11, SEC62, TRABD2B, ARHGAP42, RBM24, CCN1, RAB1A, GNAI3, SNCB, AZI2, KHDRBS2, MLLT6, QKI, CPNE8, ITGB3, ST8SIA1, LRFN2,
RIMS3, HOXC10, ETS1, PRUNE1, RND2, ARK2N, RPH3A, ATP1B1, BRWD1, WDR37, NFATC3, REV1, USP27X, FPGT, CDKN1C, POGZ, TLNRD1, NSUN7, CBFB, CCDC88A, GRB10, RNPS1, EPB41L1, ECPAS, PLPPR1,
AKAP13, OSBPL3, PTBP3, FRAT2, ATP11B, ELK4, CBL, KANSL1, C11orf87, FKBP9, RUNX2, VEZF1, GTF2B, TCF7L2, H3-3A, TP53INP1, TERF2, GNAI2, DKK2, PAK1, SRSF10, TMEM132B, MYO10, HEG1, RIMS4,
PKDCC, RTL4, AIDA, AGFG1, FAM222B, RNF4, FAT2, SEC23IP, ZFPM2, ETS2, CNTLN, MPRIP, TP53BP2, FAM199X, CD47, ARL6IP1, RNF44, HIPK2, PAPOLG, SPATA2, COMMD3-BMI1, KLHL24, CTCF, BMI1, EIF2S3,
IGSF3, NSUN4, FIGNL2, ANKIB1, KSR1, FGF14, IGF2BP2, EMX2, TIPARP, S100PBP, ZNF629, ZFP36, PDIK1L, SH3BP4, TACR1, IGDCC4, CD2AP, SH3PXD2B, PHF2, ZMYM2, THBS1, CDON, SMARCA5, AJAP1, EEF1AKMT2,
LYSMD1, GPM6A, LGALSL, CDH2, ADAM11, ITGB8, CUX2, HOXA7, CNOT2, PDGFA, WEE1, MCTS1, ERBB4, DDIT4, BAZ2B, DNAJC14, PBX3, KDSR, DENND1B, SLITRK5, DCAF7, BEND4, CDK19, LHFPL2, PTBP2,
FAM167A, PPP2R5E, PCDH9, TPBG, PRKRA, CMIP, SNAP29, ANAPC16, IPO7, SPTSSA, GATA4, FOXP1, KPNA1, ZNF618, GLI2, MRE11, CAPRIN1, PITPNM2, TAOK1, FRS2, BCL11B, BMERB1, GALNT18, PNRC2, RANBP10,
RAB22A, HTT, CEP350, SRSF2, UPF1, TP53INP2, RANBP2, CREBZF, ITGA3, SLAIN2, SRCIN1, MON2, PKIA, AP3M1, ZFAND5, USP30, SMG6, VAPB, IKZF4, SOCS1, RAB3GAP2, SLC4A4, UBN2, MAP3K2, DYRK1A,
PHC2, SLC2A13, LINC02898, PPP2R2A, TIMP3, C2CD2, TBC1D22B, PCGF3, PTCHD1, SPATS2L, MAPK10, FOXP2, NANOS1, GRM1, ZC3H6, CMTM4, ATXN1, AGO4, YTHDC1, TIMP2, SPPL3, MEX3A, KLF3, TFAP2A, ZNF654,
GAB1, ZEB2, RREB1, EFCAB14, HNRNPA3, OLA1, PEG3, VASH1, MARCKS, PHIP, FAM110B, STX1B, NDFIP1, AMMECR1, ANKRD52, CUX1, ACVR2B, APPBP2, PTPN3, SYNCRIP, ESR1, TCF4, ATAD2B, DCX, MXD1,
MED1, THRB, AAK1, ARK2C, DGKE, MOSMO, NUFIP2, KLHL18, E2F2, OSBPL7, TRPS1, PTGR3, AGPS, ZIC1, KSR2, KBTBD6, EIF4E3, CASP10, TNRC6C, DNAL1, FOXO3, FNDC3B, SOX11, ANTXR2, NFAT5,
DCLK1, TNRC6B, SNX29, PRR14L, KCNA1, CRKL, IGF1, DICER1, GPR12, SOCS7, DLG2, IQSEC1, NECTIN1, HOOK3, PLCXD3, SLC1A2, PLEKHA6, NEXMIF, WASF2
